Organism: Bos taurus
Source: Gene Ontology annotations
Aspect: biological process
Evidence codes: IBA biological aspect of ancestor

Genes annotated directly (1):
- FAH (fumarylacetoacetate hydrolase): involved in, IBA

GO term: homogentisate catabolic process
The chemical reactions and pathways resulting in the breakdown of homogentisate.
Identifier: GO:1902000
Synonyms: homogentisate breakdown; homogentisate catabolism; homogentisate degradation
Parent terms: is a phenol-containing compound catabolic process; is a benzene-containing compound metabolic process; is a monocarboxylic acid catabolic process
